Transcription factor: oc (ocelliless)
Species: Drosophila melanogaster
Database: TFLink, small- and large-scale evidence

Targets (5):
- Rh3 (Rhodopsin 3)
- bcd (bicoid)
- Rh5 (Rhodopsin 5)
- oc (ocelliless)
- Rh6 (Rhodopsin 6)
